Transcription factor: LYL1 (LYL1 basic helix-loop-helix family member)
Species: Homo sapiens
Database: ChEA3 tissue library, prostate
Content: genes co-expressed with the factor in samples of this tissue

Co-expressed genes (300):
RPL7P8, RP11-446E24.4, RP4-665N4.4, RP4-591B8.2, RP11-132G19.3, HSD3B2, RP11-184I16.3, NPAP1P2, CD300LD, NANOGP1, RP4-730K3.3, RP1-134O19.3, RP5-994D16.12, PGAM1P11, NBPF4, CLCN3P1, RP11-163G10.2, RP11-426L16.10, RP4-713B5.2, RP11-293K19.1, RP4-803A2.2, DNAI3, MSH4, GTF2IRD2P1, PAX4,
RP1-39G22.4, KRT18P57, RP5-882O7.1, RP4-654C18.1, RP11-201O14.2, DNAAF6, ACTG1P20, RP11-475E11.9, CPLX4, PRDM14, RP4-631H13.6, CELA2B, IARS2P1, UBE2V2P3, RP11-5P18.1, DDX11L1, OTUD6A, MPL, HSPE1P27, A3GALT2, BTBD6P1, BSND, TAS1R1, GEMIN8P4, UNC45B,
DYNLT5, CYP21A1P, NDE1P2, RP11-4K3__A.3, SNTG1, HTR6, RP3-476K8.4, DLGAP3, AKNAD1, PRDX3P2, RPS15AP6, NAP1L4P1, HSD3BP5, FAM178B, L1TD1, RP11-275F13.3, FADS6, UBE2V2P4, RP11-487E1.2, CAGE1, RP11-96L14.7, CIMIP5, RP11-201O14.1, RP5-1065J22.4, SLC2A3P2,
HSPE1P10, CELA2A, GAPDHP33, VDAC2P3, MT1XP1, RP11-335E14.1, RP5-1155K23.4, OR6K1P, RPS26P6, ELAVL4, AL445183.1, PRSS40A, RP4-641G12.3, AJAP1, RP11-496H15.2, ACP7, DOCK8-AS1, NOC2LP2, ZBP1, RP5-1115A15.2, EIF5AP2, CARM1LP, CIMAP2, RP4-657E11.10, MYPN,
CDCP2, APOF, RP11-460G11.2, AC004076.7, TMPRSS11B, RP11-44F14.1, TTBK1, GPR83, EIF2S2P5, GAPDHP72, RP11-460I13.6, HNRNPA1P68, OXCT2P1, TM4SF20, RPL23AP17, RP1-125I3.4, ZNF736P9Y, LRRC10, RP4-740C4.5, SLC2A14, INSL3, CPEB1, PNPLA1, PPP1R8P1, RASGRP4,
RPEP3, TMA16P2, ZBTB48, WASH4P, S1PR1, RP5-859M6.1, MYBPC3, FNDC7, RP5-994D16.11, ANKRD55, RP11-431K24.2, CHIAP3, IRGM, RP11-26H16.1, CHD5, RP11-182I10.1, RPS26P15, RP13-15M17.1, DCDC2B, RP4-758J24.4, RP11-342M1.7, RP11-767N6.2, RPL23AP85, RP11-414C16.1, SCNN1D,
ELOCP19, FSHR, TSSK3, TSEN15P2, AL357140.1, RP11-490K7.4, SYT6, RP11-386I14.2, GAPDHP27, TIE1, RPL21P135, RP11-231P20.5, RP13-279N23.2, SLC5A9, MASP2, RP11-345P4.6, BMP8A, RP4-633I8.3, CCDC163, MTND2P29, EFCAB5, STARD6, CORT, CD3G, RP11-182I10.2,
GIPC2, RP11-76N22.1, ARL5AP3, CCNB1IP1P1, NENFP1, GAPDHP74, RP11-310N16.1, SLC30A2, GJA4, RP4-603I14.3, GABRD, LRRC37A12P, C1QTNF12, NPPA, SLC35E2A, RPL6P2, SLIRP-OT1, ARMH1, BRI3P1, RPL23AP90, AC010886.2, ZNF859P, RP11-157D18.2, SPATA1, SLC45A1,
RP11-430L17.1, AMY1B, MKNK1, RP1-224A6.8, KCNA7, HMGB3P10, PGBP, TLCD4-RWDD3, COL24A1, CCDC172, AL365202.1, IFNLR1, ANGPTL7, AMY1A, FPGT-TNNI3K, WNT4, ADORA3, TEX38, MDS2, APOC1P1, FAM229A, SCB-64M4.1, CCDC17, SMIM1, HSPB9,
SLC25A6P3, ZSWIM5, RP11-2I17.1, RP11-40H20.5, HMGB3P9, ARHGAP42P4, TFAP2E, RP11-384B12.2, AC138035.3, ZFP69, RIPPLY3, WTAPP1, WFDC12, BHMT, FAAH, TMEM213, RPL34P1, METTL21EP, OXCT2, DIRAS3, TAL1, RP11-376N17.4, RP4-533D7.3, RP11-177B4.1, RSPO1,
EEF1GP7, AC008914.1, RP11-680E19.1, C10orf143, SLC66A1, CD101, RP11-312B8.2, FAM110D, MIB2, LURAP1, GRK7, RP11-58A11.2, TRIM62, POU3F1, C8orf74, TMEM82, ZNF362, TAFA3, TNFRSF8, CFAP57, CT55, B3GALT1, RP11-330C7.3, ARHGEF10L, CLEC4C,
RP11-624J6.2, PLPPR4, LLNLF-173C4.1, RP11-730A19.5, CIROZ, CD209, XKR8, SHISAL2A, AGMAT, RPS15AP10, FAM167B, PANO1, GSDMA, CPLANE2, TERB2, FTH1P22, MAP3K15, UOX, FTH1P1, EVA1B, HSD3BP4, KCNA3, UTS2, CELA3B, ZBTB17
